Organism: Canis lupus familiaris
Source: Gene Ontology annotations
Aspect: molecular function
Evidence codes: IBA biological aspect of ancestor; IEA electronic annotation

Genes annotated directly (1):
- IL27RA: enables, IBA; IEA

GO term: interleukin-27 receptor activity
Combining with interleukin-27 and transmitting the signal from one side of the membrane to the other to initiate a change in cell activity.
Identifier: GO:0045509
Synonyms: IL-27 receptor activity; IL-27R
Parent terms: is a interleukin-17 receptor activity
